Organism: Homo sapiens
Source: miEAA, miRTarBase mature

microRNAs (3):
hsa-miR-30a-5p hsa-miR-484 hsa-miR-615-3p

microRNA set: REXO4
